MDP1 (Homo sapiens): relations recorded in MSigDB transcription factor motif sets

MDP1 has its expression controlled by ALX1; NR1H4; STAT5A; STAT6; TRAF4.